# post-traumatic stress disorder

Organism: Drosophila melanogaster
Source: Alliance of Genome Resources disease annotations
Evidence codes: IEA electronic annotation

An anxiety disorder which results from a traumatic experience that results in psychological trauma.

Associated genes (7):
- Trhn (Tryptophan hydroxylase neuronal): marker via orthology, IEA based on Tph2 (Rno)
- ERp60 (Endoplasmic reticulum p60): marker via orthology, IEA based on Pdia3 (Rno)
- Nmdar2 (NMDA receptor 2): marker via orthology, IEA based on Grin2a (Rno)
- Ank (Ankyrin): implicated via orthology, IEA based on ANK3 (Hsa)
- AstC-R2 (Allatostatin C receptor 2): implicated via orthology, IEA based on OPRM1 (Hsa)
- wfs1 (wolfram syndrome 1): marker via orthology, IEA based on Wfs1 (Rno)
- Hsc70-3 (Heat shock protein 70 cognate 3): marker via orthology, IEA based on Hspa5 (Rno)

Identifier: DOID:2055
Synonyms: acute post traumatic stress disorder; chronic post traumatic stress disorder; delayed onset post traumatic stress disorder; post-traumatic neuroses; posttraumatic neuroses; posttraumatic stress disorder
Parent terms: is a anxiety disorder; is a acute stress disorder
